# GRB7

Organism: Homo sapiens
Source: miEAA, miRTarBase mature

microRNAs (2):
hsa-miR-26b-5p, hsa-miR-335-5p
